Organism: Drosophila melanogaster
Source: FlyEnrichr library GO Biological Process GeneRIF Predicted zscore
Set type: genes predicted for the term from their co-expression with genes already linked to it

Genes (34):
mop, mei-41, cnk, Pak3, Cdc42, kuz, l(2)gd1, Sec6, Ge-1, Sym, aop, Nup214, trr, Kdm2, Cyfip, Map205, Hem, Src42A, Hipk, pds5, SMC1, Vang, Dark, Cul4, Pi3K92E,
rod, kto, vimar, Klp61F, CycY, Spc105R, AGO2, spi, emb

Gene set: regulation of axon extension (GO:0030516)
